UDP-xylose transmembrane transport
Sus scrofa, Gene Ontology annotations

The directed movement of UDP-xylose into, out of or within a cell, or between cells, by means of some agent such as a transporter or pore. UDP-xylose is a substance composed of xylose in glycosidic linkage with uridine diphosphate.

Identifier: GO:0015790
Parent terms: is a pyrimidine nucleotide-sugar transmembrane transport
Aspect: biological process
Evidence codes: IEA electronic annotation

Genes annotated directly (1):
- SLC35B4 (solute carrier family 35 member B4): involved in, IEA
